GO term: SUMO ligase complex
Species: Sus scrofa
Database: Gene Ontology annotations
Description: A protein ligase complex that enables protein sumoylation. Consists of a SUMO-protein transferase and other proteins that may confer substrate specificity of the complex.
Identifier: GO:0106068
Synonyms: SUMO transferase complex; SUMO-protein ligase complex; Sumoylation complex
Parent terms: is a transferase complex
Child terms with annotated genes: Smc5-Smc6 complex (5)
Aspect: cellular component
Evidence codes: IEA electronic annotation

Genes annotated directly (2):
- RANGAP1 (Ran GTPase activating protein 1): part of, IEA
- RGPD4 (RANBP2 like and GRIP domain containing 4): part of, IEA

Further genes annotated to more specific terms (5):
NSMCE1 NSMCE2 NSMCE4A SMC5 SMC6
